# MP0001790 abnormal immune system

Organism: Mus musculus
Source: Enrichr library MGI Mammalian Phenotype Level 3
Set type: genes associated with a phenotype

Genes (2036):
Ager, Igfbp1, Cdh17, Uox, Hrg, Tradd, Arl3, Char2a, Irf1, Ngfr, Tnfrsf9, Gimap5, Gasa2, Pgia7, Smad7, Apoa1, Pknox1, Dcn, Aire, Prkar1b, Casp8, Laptm5, Cmcs, Tob2, Lmb2,
Igh-8, Itgb2, Trip10, Rgs1, Char2b, S100a9, Il11ra1, Gadd45b, Secia2, Ddit3, Gstz1, Creb1, Cd24a, B9d2, Comp, Serpine2, Irf2, Cpb2, Apobec3, Slc9a2, Rag2, Marchf1, Tap1, Cxcl16, Agnm2,
Marif1, Cinda4, Npy1r, Rthyd5, Hbnr3, Tacr1, Ticam2, Atf2, Terf1, Tlr9, Tpsab1, Pgf, Masp2, SLPD1, Nf2, Lyst, Hbnr7, Cia37, Vipr2, Onecut1, Stk4, Slc7a11, Mx1, Ocln, Crh,
Peli1, Hbnr4, Cd81, Dusp10, Bin3, Chuk, Mir150, Msr1, Nfkb2, Lrdm2, Apoa4, Mdm4, Bbaa13, TSK2, Maged1, Sle11, BXS6, Gnai1, Olr1, Rfx5, Lyz2, Cfd, Sod3, Sle18, Adcyap1r1,
MYPY, Rhog, Cacnb4, Cd38, Snca, St6gal1, Ctrq2, Il17rb, Elk3, Cia8, Fgfr3, Camp, Fah, Slc12a1, Tbrs2, Tnfrsf8, Trp53, Prdt1, Eae4, Hbnr2, Ackr4, Ackr2, Hps1, Trp73, Srrt, Nbn,
Igkc, Il17f, Cia35, Rmp1, PLGR1, Gasa1, Agnm1, Mdk, AOL, Gpr68, Maf, Il17ra, H2-D1, Sirt7, Inpp5d, Inhbb, Vtcn1, Cd55, Erars1, WHY1, Taf4, Lbw7, Tbrs3, Zfp35, Itga6,
Ltb4r2, Slc30a4, Fas, Pitx3, Hrh1, Pkd1, Nedd4, Ccl17, Lamb2, Lta, seb, BELR1, Asm1, Ighm, Apoe, Tff2, Dgkz, Abl1, Gcnt1, Flt1, Sle9, Fgl2, Cblb, Rthyd2, Rad23b,
Cdcs2, Rmp2, Rthyd3, Golm1, Lmr11, Ifih1, Grn, Char3, Gucy2c, Marco, Fadd, Tgfb2, Sharpin, Spib, Asbb3, Grap, Cops5, Tcra-J, Elsgp3, Ptpn12, Aem2, Prnr1, Wdr83, Oas1b, RGSC844,
Ccl3, Nfkbiz, Dnase1, Ses1a, Cd244a, Psip1, Sials, Eae23, Trpv3, Ity2a, Klre1, Prkab1, H2-M3, Cia32, Batf3, Igh-V, Jchain, Bbaa9, Listr1, Marif3, Als2, Bcl2l12, Plcb2, Lig4, Cdk2,
Ung, Jak3, Prnr2, Zbtb7a, Hpgds, Cd86, Lmr17, Map3k2, Irak2, Skap2, Ttll1, Il2ra, Lbw5, Mapkapk2, Iigp1, Rsad2, Adam8, Satb1, Grb2, Ptn, Dapp1, Tymp, Gadd45a, Bbaa18, Avpr1a,
Epha1, Lctlp1, Ppara, Sirt6, Gvhd1, Bad, Appl1, Bcl10, Irak4, Alox15, Ptpn22, Lmrq1, Traf2, Lat2, Ghr, Bbaa17, Tnfsf10, Gpr55, Char9, Prdx3, Ptf1a, Scl2, Pak1, Aod1a, Ubd,
Stx2, Trpv6, Zmynd15, Ccne1, Sphk2, Sigirr, Il12b, Igk, Naip5, Pik3ap1, Cd5l, Pim1, Berr2, Sh2d3c, P2rx7, Bbaa16, Rela, Psme3, Irf9, Tlx1, Mdc1, Gapt, Cypr1, Cnmd, Mt1,
Ccl11, Ereg, Gfi1, Lctlp2, Atr, Tnfaip3, Sumf1, Twist2, Gpdc2, amd, Sles2, Rac2, Irf7, Pfdn1, Aem3, Sele, Ikzf1, Nceh1, Akt1, Selenop, Ccr7, Pdss2, Ctsd, Prkcg, Unc13d,
Prkci, Junb, Ltb, Idd5, Nsmaf, Ttc7, Il17rc, Chd2, Msh2, Sles1, Sgms2, Timp1, Nbr1, Evl, Fbxw7, Slc44a1, Tnfaip8l2, Casp4, Plac8, Igf2, Trp53bp2, Cpn1, Pecam1, Nss1, Hbnr5,
Sirt1, Sle1c, Syvn1, Sle16, Nba5, Xrcc5, Fcgrt, Fcrla, Pgia4, Rnf8, Cdcs9, H2ax, Cuzd1, Cxcr3, Mcpt8, Cia34, Sstr4, Apex1, Slc7a9, Tie1, Lgmn, Chrnb2, Lmrq2, Plcl2, Il1b,
exf, Camk2g, Igf1r, Dock2, Rigi, Tcf12, Matn3, Rabggta, Ly96, Fcrlb, Pglyrp1, Trex1, Hfgi1, Cd72, Flot1, Steap3, Lcp1, Stat3, Prkar1a, Sucnr1, Dnase2a, Fgg, Mgat2, Chst4, Zfp950,
Idd4.3, Cia5b, Arigg8, Ccl25, Clu, Myo1f, Adora3, Trafd1, Il27, Mrc1, Mbl1, Aoc3, Ins1, Ccr8, Fut7, Pdx1, Mta2, Pms2, Pgia3, Bcl3, Plat, Was, Pdcd1, Mpp1, Cdcs3,
Cnp, St3gal4, Olfm4, Wwox, Tnfsf4, Yaa3, Ctse, Col17a1, Slc2a4, Foxa1, Ses7, Fes, Lpn1, Itgb6, Imrfq1, Gsta4, Kcnj8, Phex, Idd9, Eae38, Map4k2, E2f1, Itgb3, S1pr3, Elovl3,
Eef1a2, Stat6, Csk, Fga, Il13ra1, Tns2, Trp53inp1, Nbwa1, B3gnt5, Eomes, Ccr1, Orch4, Ikbke, Supv3l1, Ctsb, Idd16.1, Map7, Ro60, Sox13, Nbwa2, Lxw3, Pgis1, Hps5, Aqp3, Ptpn13,
Il4ppq, Abcb4, Sh2d1a, Char2, Bbaa19, Clec4n, Clca1, Arigg5, Bmp5, Slc7a2, Prnp, Im5, Lmr5, Ignpq3, Rev3l, Mpo, Gon4l, Mertk, Serpina6, Mog, Sle7, Trpv2, Adamts13, Lmr14, Sftpd,
Eae16, Runx1, Mitf, Ptgs1, Defb1, Tbk1, Cd36, Scarb1, Pstpip2, Ebag9, Cebpg, Unc93b1, Ptger2, Map3k3, Myh9, Itgb7, Gmnn, Galc, Trim21, Brca1, Eae11, Lsr1, Acla1, Tnfrsf1a, Serpinc1, Cd200,
Dhx58, G6pc3, Card11, Adaz1, Milr1, Pgia25, Gvhd2, Ity2b, Il36rn, Pias1, Mapk9, Zc3h12a, Gab2, Lbw2, Trgj2, Tgfb1, Tmevp3, Bmgr2, Tlr3, Col2a1, Arnt, Alms1, Cd300lf, Imh1, Adora2b,
Pim2, Foxn1, Hsf1, Crtam, Ets1, Rab27a, Cnpy3, LBCA2, Gabpb2, Ifnlr1, Ncr1, Fcgr3, Lama2, Pklr, Gvhd5, Prkdc, Ceacam1, Fmod, Nfkbie, Arigm2, Ostm1, Ppp1r13b, Hivep3, Ednrb, Casp9,
Ccr4, Dnai1, Sle6, LBCA1, Nfe2l2, Faim, Coro1a, Thypr1, Aod1b, Rthyd1, Rasgrp3, Npr1, Dkc1, Pnp, Elf4, Abcb1a, Smpd1, Cypr2, Zbtb7b, Egfr, Bbaa20, Arigm1, Sst1, Fcer1g, Tir1,
Vamp8, Idd3, Listr2, Impdh1, Klf5, Bbaa11, Klra8, Tlr8, Cd3e, Psme2, C3, Slc3a1, Acsns3, NMF370, Myc, Lmr2, Arvm2, Gpc3, Sgk3, Ms4a1, Pgia13, Il6st, Lmr8, Prf1, Htr2c,
Rabgef1, Xpa, Entpd1, Foxq1, Card9, Cgnz1, Diaph1, Nod1, Ptprz1, E2f4, P2rx4, Lrrk2, Crocc, Ssial1, Nfil3, Elavl1, Entpd5, Tnfrsf12a, Ifnar2, Ctsg, Mxd1, Cdcs8, Flg, Fgfr1, Im3, Mmp12, Mme,
Clcn7, Hsp90b1, Ptger1, Tsiq1, Pon2, Imraq1, Cia9, Cxcl15, Ptpn2, Cstb, Idd6, Pgia15, Pparg, Bbaa10, E2f3, Eae9, Anxa7, Mir16-1, Col9a1, Hmox1, Cacnb3, Asbb2, Bbaa15, Lmr12, Nipbl,
Efnb2, Cms2, Ifi47, Hrh3, Bbaa14, St8sia1, Dice1b, Lum, Kit, Vpreb1a, Mep1a, Glis2, Mir33, Mapk11, Sh2d2a, Pgia16, Derm1, Pml, Nfe2l1, Pla2r1, Atp7a, Serpine1, Ptx3, Ifngr1, Fbxo11,
Gata1, Pomt1, Marchf7, Gja1, Sort1, Cux1, Slc40a1, Casp3, Paam2, Art2a, Mat1a, Hrl, Arigm7, Arigm4, Pitm3, Sle17, Ichs, THNH, Adgre5, Mxi1, Esr2, Sle12, Timp3, Mapk3, Il4ra,
Sle3, Hexb, Ptgdr, Stia2, Anpep, Angptl2, Itgax, Chi3l1, Btla, Orch5, Xcr1, Hspa1b, Tnfsf12, S1pr1, Lprm1, Alox5ap, Kmt2e, Polh, Sdc1, Gpr132, Slamf7, Cfmq1, Rev1, D4Mit158, Pitm4,
Nup98, Slc17a5, Il2rg, Terf2ip, Nr3c1, Ctla4, Tnfrsf18, B2m, Mmp7, Ignpq1, Cd200r1, Foxp3, Blnk, Pdcd4, Pax5, Hsh2d, Timd4, Fyn, Edil3, Csf3, Itgal, Stim2, Cd80, Ssial2, Il18rap,
GRASS1, Pik3cg, Pla2g4a, Vim, Tnfsf15, Hprt1, Tnfsf14, Mmp9, Htra2, Errfi1, Ttn, Cx3cl1, Cytip, Pgia12, Lmr7, Ptpre, Secia4, Dmd, Syne1, Thbs1, Htr3a, Nlrp3, Eif2ak2, Tnfsf13, Agp1,
Acla2, Pbat2, Il9, Naglu, Men1, Fos, Mpdk7, Mylk, Sctr, Git2, Ptprc, Ccr3, Hnrnpd, Cmah, Cxcr5, Il23r, Twsg1, Bloc1s6, Fermt1, Wwtr1, Gfus, Hbnr8, Lhcgr, Enpp2, Dusp2,
Tspan32, Map2k6, Ins2, Nrtn, Sphk1, Cd14, Aktip, Nlrc4, Ggta1, Cd44, Idd10, Bach2, Timd2, Hephl1, Mmp24, Rhoh, Map3k14, Tbrs4, Pla2g10, Idc, Pycard, Tns1, Ndufaf1, Pnliprp2, Ly75, Pgia11,
Ncf1, Ero1a, Tub, Mir15a, Flt4, Vav2, Cby1, Tirap, Lxw1, Ifna6, Mpdk2, Eae21, Secia8, Lrfn2, Ly6a, Icam1, Smad2, C3ar1, Tgfa, Nr1h3, Galnt1, Abcd1, Clcn3, Aprt, Eif2ak4,
Tff3, Irak3, Lbp, Kras, Clec9a, Cd59a, Ighd, Ube2n, Rag1, Elsgp4, Tir3, Map3k8, Pglyrp2, Ppia, Ppp3cb, Hspg2, Prox1, Zbtb32, Sell, Irav1, Ikbkg, Cd180, Masp1, Limk2, Sle8,
Chst2, Ignpq2, Gpr183, Pilrb1, Lpn2, Gna11, Bloc1s3, Swrl3, Agr2, Mbis4, Pgia6, Ltb4r1, Nkx2-3, Mpl, Cypr3, Bmgr3, Tapbp, WHY2, Slc9a4, Plxna1, Ccn3, Clnk, Klf2, Sycn, Marif2, Elf1,
Mmut, Ahnak, Cia40, Ltbr, Cnr2, H2-Ob, Ltxs2, Eae44b, Wipf1, LYNF2, C5ar1, Pdpn, Agtpbp1, Krt8, Lptl1, Rps6ka4, Yaa2, Lig1, Smad9, Itgb4, Cxcl9, Lep, Fkbp11, Aqp9, Swap70,
Csf3r, Jam3, Pzp2, Eae22, Ryr2, Idd6.1, Cd84, Pou2f2, Gca, Calcr, Mbis1, Mcl1, Arigg1, Dsc1, Rcan1, Ccr5, Slfn2, Eae12, Lag3, Arigg3, Ffar2, Dsg3, Ads3, Ifnb1, LYNF4, Vsig4,
Fyb1, Bin1, Lmr4, Lax1, Idd4, Mecom, Oca2, Dntt, Dicer1, HLB258, Axl, Cerk, Trpm2, RGSC1354, Prkd2, Smad3, Pgr, Cia2, Cd8a, Srr, Asm2, Fosl2, Rora, Lprm3, Eae33,
Hpi2, Nhej1, Pitm2, Mol2, Elsgp1, Itgam, Lptl2, Sema4d, Bhr5, Orai1, Fign, Pitm1, Lmrq5, Cdk4, Nwa2, Wt1, Anxa5, Col4a5, Cfh, Stim1, Mmp3, Gna12, Tnfrsf25, Tyrobp, Ses1b,
Arigg7, Slpi, Dock3, Nme2, Marcksl1, Notch1, Dusp4, Cxcl13, Bag4, Tmevp2, Ing4, Dmtf1, Rasgrf2, Secia1, Mbis2, Ptgir, Psen1, Cd83, Pram1, Ltc4s, Rosq1, Tcra, Il31ra, Xpr1, Mbtps1,
Areg, Ssial4, Man2a1, Drd1, Sema3a, Mmp8, Arg1, Npc1, Yaail, Icosl, C4b, Tbs1, Wdr1, Csf2, Plec, Espn, Pbat1, Cyld, Lmrq3, Tsiq2, Ercc1, Eae36, Prdt3, Serpinb1a, Cia31,
Polm, Pax6, Aabpr, Gsn, Eae37, Erap1, Arhgef1, Adora2a, Nba4, Cd1d1, F2r, Fasl, Bhlhe41, Caml, MIR17-92, Lmrq6, Swrl2, Tlr2, Slc35c1, Eae39, Bdkrb1, Itpkb, Cdkn2a, Tnfrsf1b, Eae35,
Lmr13, Rbl1, Fus, Pde4b, Phyh, Ifnar1, Ern2, Ahi1, Gpdc1, Pla2g15, Col4a3, Birc3, Idd6.2, F11r, sgl, Elsgp2, Crebbp, GGLD, Lcp2, Secia7, Ikzf3, Zfp36, Nba1, Pgm3, Cia7,
Tank, Igkrs, Stat1, Ly86, Ctsl, Ity3, Hnf1b, Bbaa1, RGSC1045, Il33, Vegfc, Bclaf1, Cia27, Cdkn1a, Blmh, Fpr2, Dsg4, Il20rb, Lipa, Idua, Adamts5, Igll1, Fhit, Abcc1, Eda,
Ity2, H2-Aa, Sgcb, Ripk2, Kera, Tir2, Ceat1, Hbnr1, Lif, C5ar2, Agnm3, C1galt1, Ksr1, Selplg, Fut4, Hdac6, Eae17, Ptger3, Relb, ASQ1, Tnfsf9, Fbn1, Gzma, Rnasel, Fgr,
Antxr2, Dok1, Arhgdib, Lbw8, Klf13, Gasa4, Chd4, Prkcd, Il15, Mmp14, Stia1, Cfp, Rock1, Cbfb, Nfkbid, Bmp8a, Lppl1, Cav1, Agp2, Atg9a, Tfpi, Spp1, Cxcr2, Foxo1, Hif1a,
Lilrb4a, Cd93, Cia26, Alox5, Ldlr, Sqstm1, Tiparp, Zfpm1, Mmp10, anx, Bbaa5, Thra, Im7, Gzmb, Mtv7, RGSC1547, Rasgrp1, Lat, Tcrb, Nfkb1, Pdlim2, Gnai2, Ccr10, Ccr9, Sh2d1b1, Mcph1,
Eae27, Cbx2, Ptges, Skap1, Jmjd6, Ahr, Gfap, Hbnr6, Traf5, Arigg6, Hck, Pirb, Psmb10, Ltbp3, Il18r1, Il10, Itgav, Cd47, Il7r, Thrb, Cryab, Bhlhe40, Pctp, Id2, Il13ra2,
Igtp, Proc, Asgr2, Secia5, Ciaaq1, Tlr12, Esr1, Stat5a, Lmr3, Map2k3, Oprm1, Eae7, Slamf1, DBACL, Lect2, Loricrin, Cd69, mt-Co1, Nba2, Bcl2a1a, Ppp3ca, Gzmm, Bbaa2, Gba1, Fcer1a,
Pik3cd, Nphp3, Socs1, Ccnd3, Cdkn2c, Stk36, Ms4a2, Fcgr2b, Themis, Lmr18, Gata3, Myd88, Eae34, Bcr, Cyp2g1, Aod3, Cfmq2, Adrb2, Slc15a4, B3GNT1, Nsv1, Hyal1, EAMCD1, Nr5a2, Cks1b,
Eae5, Nfkbia, Tsiq3, Ppp2r3c, Syk, Cia10, Npc2, mt-Nd2, Gpdc3, Prdm1, Ifi30, Csf2rb, Adam17, Tpsb2, Lmb1, Rnf19b, Siglecg, Mif, Pgia9, Ducm1, Kcna1, Mstn, Pcgf2, Mbp, Prg2, F2rl1,
Nos3, Stat5b, Anth, Trpa1, Skil, Cbs, Met, Secia6, Anth2, Txndc2, Glb1, Nba3, Ndfip1, Cdcs5, Samsn1, Hcst, Lmrq4, Flt3l, Mefv, Il1a, Ica1, Erbb3, Abcc4, Cia5, Hfgi2,
Adm, Paam1, Slamf6, Cia38, Poll, Cora1, Aem1, Tnfrsf13b, Egr1, Psap, Penk-rs, Cd40lg, Cd19, Il1rap, Bmal1, P2rx2, Lbw4, Cd79a, Klrk1, Foxp1, Ephb6, Nos1, Cia5c, Ikbkb, Bbaa12,
Dtnbp1, St14, Bbaa23, Ehmt2, Uaca, Ramp1, Lgr4, Snai2, Irak1, Siglec1, Spdef, Tmem109, Xrcc6, G6pc2, Tnfsf8, Cebpa, Sall4, Eae26, Cdcs10, Alan2, Asbb1, Tusc2, B3gnt2, Ses3, Tox,
Gasa3, Bsg, Tax1bp1, Acsns1, Mbis3, Trmq3, Ses10, Asgr1, Hnrnpll, Aoah, Cnn2, Spir1, Lgals9, Adh5, Traf4, Gucy1b1, Brca2, Cdcs7, Ccr2, Laq1, Gnai3, Mpzl3, Muc2, Il1rl1, Mmp28,
Usp18, Bbc3, Prtn3, Mybl1, Tlr4, Sle2, Sparc, Lmr15, BHE, Aqp12, Eef1e1, Spic, Pymr, Sle1a, Bbaa22, Il23a, Cysltr1, Sle1b, Cd209b, Cd151, Lyve1, Tapr, Sftpc, Mcpt1, Cd1d2,
Rmp3, Bgn, Lamc2, Tnfsf11, Retnla, C1qa, Csf1r, Spon2, Nod2, Rbpj, Kif1c, Il22, Enpp1, Ifng, Sh3pxd2b, Imraq2, Trpv1, Cmklr1, Ppp4c, Vav1, Cd209d, Blm, Aevm2, Cbfa2t2, Tom1l2,
Notch2, Casr, Dmbt1, Ptger4, Nckap1l, Nos2, HVLK, H2-T18, Smtn, Lrdm1, Fut2, AEC1, Sles3, Tnf, Treml1, Cms1, Il6, Rr383, Bld, Aaom1, Arigg9, Anxa1, H2-DMa, Psmb8, Nfatc2ip,
Pcna, Cxcr4, Efs, Zap70, Hcls1, Malt1, Eae44a, Cd3g, Il17a, Sting1, Lcn2, Dcstamp, Rmp4, Abmm, Klra17, Dkk3, Cinda2, Rap1a, Dock8, Cebpe, Fgf7, Thypr2, Irf4, Gcnt3, Yaa4,
Pip5k1b, Pdpk1, Top3b, Cinda5, Bbs4, Tlr6, Stam, Prkcq, Lgals1, Nfkbib, Apcs, Lxw2, Pgia8, Noa, Cops8, Atg5, Il9r, Tnbs1, Pdcd1lg2, Cys1, Cx3cr1, Itga9, Prkce, Ltxs3, Tcrd,
Trp63, Il25, Ccl5, Il4, Ackr1, Ptafr, Pscr1, Bcl11b, Pde7a, Inha, Dlk1, Cdsn, Dssc2, Myo9b, Cd28, Cd274, Il5ra, Mlrrq, Abi1, Rfk, Sit1, Fv4, Pgia26, Ptk2b, Cd226,
Slc2a9, Def6, Idd13, Fgfr2, Ppard, Cyba, Vwf, Fli1, Ebf1, Col1a1, Abca1, Il27ra, Ctrq1, Arigm5, Psmb9, Thcr, Irs1, Ptpn9, Im4, Fcer2a, Krt10, Il1r1, Mol1, Cxcl12, Eya4,
Cd74, Sh3bp2, Sftpa1, Cinda3, Erars2, Casp12, AI848100, Sash3, Tia1, Hvcn1, Csf1, Tbrs1, Btk, Il18, Mcpt4, Capop, Hpi1, Scrn2, Creb3l3, Nfatc3, Stk11, Kat5, Mir140, Rmcf, Aimp1,
Plyid, Cd8b1, Il10rb, Char4, Gast, Arhgdia, Itga4, Col13a1, Ackr3, Derms, Cacna2d2, Il16, Sirpa, Dgka, Esmr, Ido1, Tyk2, Stub1, Prex1, Igh-7, Arhgef12, Lgals3, Tnbs2, Cd48, Rassf5,
Txk, FPW, Tnfrsf10b, Arigg2, Pex7, Adgre1, Bcl6b, Slc37a4, Cdcs1, Fcgr1, Atg16l1, Lta4h, Hspb2, Tcf4, Map4k1, Scd1, Pscr3, Itga3, Spta1, Ccdc86, Tcirg1, Ctrq3, Dbnl, Prdx1, Lmr10,
Cfmq3, Pde4d, Dnah5, Cysltr2, Tnfrsf13c, Traf1, H2-Oa, Ctnnb1, Spi1, Nr1h2, Cxv2, Arid5b, Bbaa21, Stat2, Il1rn, Eae14, Pvr, Pik3r5, Plg, Lmr9, Dssc1, Sh2b2, Tnfrsf11b, Cd276, Secia3,
Kitl, Ccl24, Brd2, Cdkn1b, Ndst2, Cd79b, Rhs1, Runx3, Gimap4, Gvhd4, Stat4, Sgp3, Pten, Chrna7, Chrna3, Dclre1c, Mavs, Plau, Casp2, Capg, Mtor, Rad50, Nrp1, Cd22, Slc11a1,
Lprm2, Acsns2, Nfatc2, Cckbr, Ctss, Aevm1, Fth1, Pik3r1, Mapk14, Setd7, Hydin, Tbxas1, Klhl6, Ggt5, Hdac1, Adcy9, Aia1, Pgia5, Scp2, Agtr1a, Farp2, Mst1r, Kcnn4, Gadd45g, Bmgr4,
Adar, Tnfrsf21, Zfp148, Rxra, Tollip, Cd207, D7Zem1, Ptgdr2, Clec7a, Lprm5, Polq, Fcamr, Tlr5, Tbx21, Cbl, Prkcb, Il15ra, Ccl21a, Nipal3, Wrn, Cdcs4, Rgs2, Cyp11a1, Irf5, Bank1,
Swrl1, Tnfsf13b, Mark2, Ighg1, Imm1, Papss2, Smad4, Apex2, Pigr, Clec5a, Igh-J, Clcn2, Mpdk8, Tbxa2r, Mmp2, Il12a, Pip5k1c, Umod, Ncf4, Trem2, Pgia14, Mgat5, Hic1, Ciita, Rorc,
Foxc2, Rc3h1, Ibdq2, Ptgs2, Nlrp12, Lepr, Plcg1, Ticam1, Ptprcap, Mepe, Tria4, Cybb, Ndst1, Acan, Cdk6, Gprc5a, Parp1, Ppm1d, Itgb1, Bbaa3, Pla2g5, Rras2, Idd6.3, Bmi1, Itk,
Id3, Hoxc4, NMF391, Tcf3, Pomc, Ssial3, Terc, Gnas, Bmp7, Gad2, Ikzf2, Cd247, Ucp2, Lyn, Eae10, Cxcl5, Tap2, Eif2ak3, Ace, Itgad, Cd37, Thbd, Tpp2, Ppt1, Tnfrsf4,
Adipoq, Siae, Sptb, Bmpr1a, Nfat5, Aim2, B4galt1, Mug1, Polg, Tnip2, Pou2af1, Cia6, Dok2, Mapk8, Drosha, Atm, Igha, Arigg10, Berr1, Gpr65, Miju, Dll1, Chrm1, Rasa4, Ptpn6,
Stk17b, Clec1b, Tnfrsf14, Cxcl10, Sles4, Im6, Vms1, Nmu, Elane, Igk-J, Sema4a, Pkhd1, Eae2b, Rftn1, Tlr7, Ntrk1, Dtx1, Kdm6b, Cdcs6, Nfatc1, Pscr2, Ssbp2, Cfb, Ctsc, Arrb2,
Ifngr2, Neil1, Eae13, Gimap1, Arhgef6, Mir155, Traf6, Pawr, Vdr, Il12rb2, Cabin1, Heg1, Clec4e, Il12rb1, Jund, Mfge8, Cd33, Fads2, Eae25, Ctsk, Il6ra, Ads4, Cr1l, Itch, Bmf,
Lbw6, Stk10, Pkp3, Plcg2, Cia36, Slc26a1, Eae18, Plaur, Grk6, Spred1, Cebpb, H2-Ab1, H2-T23, Foxo3, Rpl22, Kmt5b, Arvm1, Ebi3, Large1, Adprh, Ibdq1, Cftr, Eamcd2, Rnf128, Cxv1,
Abcg1, Traf3ip2, Socs3, Aicda, Il13, Lck, Ccr6, Ogt, Litaf, Hrh4, Pgis2, Fastk, Trpm4, Esam, E2f2, Irf3, Tria5, Bak1, Mir223, Perp, Ccrl2, Cd2ap, SRCR, Ads1, Rgs13,
Ptprn, Irgm1, Limd1, Arhgef5, Mpg, Map3k7, Pgia10, Parl, Arigg4, Gpx1, Pttg1, Tgm2, Sac3d1, Lgals3bp, Arigm6, Bcl2l11, Cma1, Bst1, Sgpl1, Lsp1, Idd7, Acp5, Fpr1, Meox2, Txnip,
Crlf2, Casp1, Plp1, Arigm3, Ccar2, Ntan1, Cinda1, Bcl6, Postn, Il2rb, Birc5, Retnlb, Map3k4, Arti1, Ap3b1, Apc, lgr, Sh2d1b2, Nedd9, Syt7, Il21r, Serpinb9, Tbs2, Ren1, Irf8,
Il10ra, Igfbp3
